# SOX11

Organism: Homo sapiens
Source: miEAA, NPInter mature

microRNAs (53):
- hsa-miR-101-3p
- hsa-miR-1251-5p
- hsa-miR-1283
- hsa-miR-129-2-3p
- hsa-miR-132-3p
- hsa-miR-144-3p
- hsa-miR-145-3p
- hsa-miR-148a-3p
- hsa-miR-148b-3p
- hsa-miR-152-3p
- hsa-miR-153-3p
- hsa-miR-155-3p
- hsa-miR-187-3p
- hsa-miR-194-5p
- hsa-miR-200a-3p
- hsa-miR-200b-3p
- hsa-miR-20a-3p
- hsa-miR-2115-3p
- hsa-miR-212-3p
- hsa-miR-216b-5p
- hsa-miR-221-3p
- hsa-miR-222-3p
- hsa-miR-25-3p
- hsa-miR-28-3p
- hsa-miR-29a-3p
- hsa-miR-3120-3p
- hsa-miR-3125
- hsa-miR-3142
- hsa-miR-3145-3p
- hsa-miR-3148
- hsa-miR-3156-5p
- hsa-miR-3159
- hsa-miR-32-3p
- hsa-miR-339-5p
- hsa-miR-340-3p
- hsa-miR-363-3p
- hsa-miR-367-3p
- hsa-miR-4282
- hsa-miR-455-3p
- hsa-miR-497-3p
- hsa-miR-498-5p
- hsa-miR-500a-3p
- hsa-miR-501-3p
- hsa-miR-5195-3p
- hsa-miR-541-3p
- hsa-miR-561-3p
- hsa-miR-590-3p
- hsa-miR-603
- hsa-miR-625-3p
- hsa-miR-6835-3p
- hsa-miR-92a-1-5p
- hsa-miR-92b-3p
- hsa-miR-938
